# GO0010923 negative regulation of phosphatase activity

Organism: Mus musculus
Source: miEAA, miRWalk GO mature

microRNAs (23):
- mmu-let-7b-5p
- mmu-miR-124-3p
- mmu-miR-126a-3p
- mmu-miR-136-5p
- mmu-miR-149-5p
- mmu-miR-15a-5p
- mmu-miR-17-5p
- mmu-miR-190a-5p
- mmu-miR-19b-3p
- mmu-miR-223-3p
- mmu-miR-24-3p
- mmu-miR-26a-5p
- mmu-miR-297a-5p
- mmu-miR-301b-3p
- mmu-miR-324-3p
- mmu-miR-340-5p
- mmu-miR-34b-5p
- mmu-miR-362-5p
- mmu-miR-425-5p
- mmu-miR-541-5p
- mmu-miR-758-3p
- mmu-miR-7b-5p
- mmu-miR-9-5p
